Set: factors
Species: Homo sapiens
Database: Harmonizome dataset GeneRIF Biological Term Annotations
Set type: biological term
Association: gene-biological term associations from literature-supported statements describing functions of genes
Measurement: association by literature curation

Genes (2316):
A2M A4GALT ABCA1 ABCA2 ABCA4 ABCA7 ABCB1 ABCB4 ABCC1 ABCC10 ABCC2 ABCC3 ABCC4 ABCC6 ABCC8 ABCG2 ABCG8 ABHD5 ABI1 ABL1 ABO ABRA ACADL ACADS ACBD3
ACE ACE2 ACIN1 ACO2 ACP1 ACP3 ACP5 ACTC1 ACTN3 ACTR2 ACTR3 ADAM17 ADAM33 ADAM9 ADAMTS13 ADAMTS5 ADARB2 ADCY5 ADCYAP1 ADCYAP1R1 ADD1 ADGRG1 ADH1B ADH1C ADIPOQ
ADIPOR1 ADIPOR2 ADIPQTL3 ADIRF ADM ADORA2A ADRA1A ADRA2A ADRA2C ADRB2 ADRB3 AFF4 AGER AGT AGTR1 AHR AHSG AICDA AIP AIRE AKR1B10 AKR1C1 AKR1C2 AKR1C3 AKT1
AKT2 AKT3 ALB ALDH1A1 ALDH2 ALDH3A2 ALMS1 ALOX15 ALOX5AP ALPL ALPP ALYREF AMBN AMH ANG ANGPT1 ANGPT2 ANGPTL2 ANGPTL3 ANGPTL4 ANGPTL5 ANGPTL8 ANKH ANKK1 ANXA2
ANXA5 AOC3 APC APEX1 API5 APLF APLNR APOA1 APOA2 APOA5 APOB APOBEC3C APOBEC3F APOBEC3G APOBEC3H APOC1 APOC3 APOD APOE APOH APOM APP AQP3 AQP4 AR
ARF1 ARF6 ARFGEF1 ARFGEF2 ARHGAP18 ARHGEF1 ARHGEF11 ARHGEF12 ARID1B ARID5B ARL11 ARL2 ARL3 ARL6IP5 ARMS2 ARNT ARSG ARSL ARVCF ARX AS3MT ASCL1 ASF1A ASF1B ASH2L
ASIP ASNS ASPN ATF1 ATF2 ATF3 ATF6 ATF7 ATG16L1 ATG5 ATM ATN1 ATP1A3 ATP2B1 ATP2C1 ATP5PO ATP7A ATP7B ATXN1 ATXN10 ATXN3 AURKA AURKB AVP AXIN2
AXL AZF1 B2M B4GALT5 BAALC BACH1 BAG1 BAG3 BAIAP2 BANK1 BARD1 BAX BAZ1A BBC3 BCAR4 BCHE BCL11A BCL2 BCL2L1 BCL2L11 BCL2L14 BCL6 BCR BDKRB1 BDKRB2
BDNF BEST1 BGLAP BHLHE40 BHLHE41 BHMT BID BIRC2 BIRC5 BIRC8 BLM BMI1 BMP2 BMP4 BMP6 BMP7 BMPR2 BNIP3 BNIP3L BOK BOLL BPI BRAF BRCA1 BRCA2
BRD4 BSG BSND BST2 BTF3 BTK BUB1B C3 C3AR1 C4A C4B C5 C5AR1 C9 CA1 CA2 CA9 CACNA1A CACNA1C CACNA1H CADM1 CADM2 CALCA CALCB CALCOCO2
CALR CAMKMT CAMP CAPG CAPN10 CARD11 CARD14 CARM1 CARTPT CASP10 CASP3 CASP8 CASP8AP2 CASP9 CASR CAT CAV1 CAV2 CBFB CBL CBS CCAR2 CCK CCL11 CCL19
CCL2 CCL20 CCL21 CCL22 CCL3 CCL4 CCL5 CCL7 CCN1 CCN2 CCN6 CCNA2 CCNB1 CCND1 CCND2 CCND3 CCNE1 CCNE2 CCNL2 CCNT1 CCNT2 CCR1 CCR2 CCR3 CCR5
CCR6 CCR8 CD14 CD163 CD19 CD1D CD200 CD209 CD247 CD27 CD274 CD28 CD34 CD36 CD3G CD4 CD40 CD40LG CD44 CD46 CD48 CD5 CD55 CD59 CD68
CD69 CD80 CD81 CD86 CD99 CDC42 CDC42EP2 CDC5L CDC6 CDC7 CDCP1 CDH1 CDH11 CDH13 CDH17 CDH2 CDK1 CDK11B CDK2 CDK4 CDK8 CDK9 CDKL5 CDKN1A CDKN1B
CDKN2A CDKN2A-AS1 CDKN2B CDT1 CDX1 CDX2 CEACAM1 CEACAM3 CEACAM5 CEBPA CEBPB CEBPE CEBPG CEBPZ CELF1 CELF3 CENPA CENPH CEP152 CEP63 CERT1 CES1 CETP CFB CFH
CFLAR CFTR CGA CGB5 CGGBP1 CGRRF1 CH25H CHD1 CHD1L CHD8 CHEK1 CHEK2 CHFR CHGA CHGB CHI3L1 CHMP4A CHRM2 CHRNA4 CHRNA5 CHRNA7 CHST6 CIC CIITA CITED2
CKAP2 CLASP1 CLASP2 CLDN1 CLDN11 CLDN6 CLDN9 CLIC1 CLP1 CLPTM1L CLSPN CLU CNKSR1 CNR1 CNR2 COA3 COCH COL18A1 COL1A1 COL1A2 COL2A1 COL3A1 COL4A2 COL4A3 COL4A4
COL7A1 COL8A1 COL8A2 COL9A2 COL9A3 COLEC11 COMP COMT COPS5 COX4I2 CP CPB2 CPS1 CPSF3 CPT2 CR2 CRABP1 CRABP2 CRBN CREB1 CREB3L1 CREB3L2 CREBBP CREM CRH
CRIM1 CRP CRX CRYAA CRYAB CRYGD CSK CSMD1 CSNK2A1 CST3 CSTF2T CTAG1B CTBP1 CTBP2 CTCF CTF1 CTH CTLA4 CTNNA3 CTNNB1 CTNNBIP1 CTNNBL1 CTSD CTSG CTSK
CTSS CTTN CUX1 CX3CL1 CX3CR1 CXCL1 CXCL10 CXCL12 CXCL16 CXCL5 CXCL6 CXCL8 CXCR1 CXCR2 CXCR3 CXCR4 CXCR6 CYBA CYBB CYCS CYLD CYP11A1 CYP11B2 CYP17A1 CYP19A1
CYP1A1 CYP1A2 CYP1B1 CYP21A2 CYP2A6 CYP2B6 CYP2C19 CYP2C8 CYP2C9 CYP2D6 CYP2E1 CYP2W1 CYP3A4 CYP3A5 CYP46A1 CYP4A11 CYP4F2 CYSLTR1 CYTH2 DAAM1 DAB2 DAB2IP DAOA DAPK2 DAZ1
DAZAP1 DBI DCAF12L1 DCAF12L2 DCAF8 DCAF8L1 DCLK1 DCLRE1C DCN DDAH2 DDIT4 DDR1 DDR2 DDX17 DDX5 DEAF1 DEFA5 DEFA6 DEFB4A DELEC1 DES DFFA DHFR DHX34 DHX36
DIABLO DIAPH1 DICER1 DIDO1 DIO1 DIPK2A DIPK2B DIRAS3 DISC1 DKK1 DKK3 DLG1 DLL4 DLX3 DMD DMPK DND1 DNM1L DNM2 DNMT1 DNMT3A DNMT3B DOT1L DPP4 DPYD
DRD1 DRD2 DRD3 DRD4 DSC2 DSP DTNBP1 DUOX1 DUOX2 DUX4L1 DYSF DZIP1 E2F1 E2F4 E2F6 E2F7 EAF1 EAF2 ECE1 ECT2 EDA EDN1 EDNRA EDNRB EEF1A1
EFNA1 EFNB2 EGF EGFL7 EGFR EGLN1 EGLN2 EGLN3 EGR1 EGR3 EHF EIF1 EIF1AX EIF2A EIF2AK1 EIF2AK2 EIF2AK3 EIF2S1 EIF3A EIF3F EIF4A1 EIF4A3 EIF4B EIF4E EIF4EBP1
EIF4EBP2 EIF4G1 EIF4H EIF5 ELANE ELAVL1 ELF3 ELK1 ELN ELOVL4 EMD EMSY EN1 ENG ENGASE ENHO ENO1 ENPP1 ENPP2 EOMES EP300 EPAS1 EPB41 EPCAM EPHA2
EPHA5 EPHA7 EPHB1 EPHB4 EPHX1 EPHX2 EPO EPOR ERBB2 ERBB3 ERBB4 ERCC1 ERCC2 ERCC5 ERCC6 ERCC8 EREG ERF ERG ERO1A ERP29 ESR1 ESR2 ESRRA ETF1
ETS1 ETS2 ETV3 ETV4 EWSR1 EXOSC10 EZH2 EZR F10 F11 F12 F13A1 F2 F2R F2RL1 F3 F5 F7 F8 F9 FABP1 FABP3 FABP4 FABP5 FABP7
FANCD2 FAS FASLG FASN FBH1 FBN1 FBXO25 FBXO32 FBXW7 FCAR FCER1A FCER2 FCGR2A FCGR3A FCGR3B FCN2 FCRL3 FDPS FES FGA FGB FGF1 FGF10 FGF2 FGF21
FGF23 FGF4 FGF5 FGF7 FGF9 FGFR1 FGFR2 FGFR3 FGFR4 FGG FH FHIT FKBP5 FLG FLG2 FLII FLT1 FLT3 FMNL1 FMO1 FMOD FMR1 FN1 FNDC5 FOS
FOSB FOSL1 FOXA1 FOXA2 FOXD1 FOXD2 FOXE3 FOXF1 FOXL2 FOXM1 FOXO1 FOXO3 FOXO4 FOXP1 FOXP2 FOXP3 FPGS FRMD4B FRZB FSHR FTH1 FTL FTMT FTO FUS
FUT1 FUT2 FXN FXYD5 FZD7 G6PC2 GAA GABRA6 GABRB3 GABRG2 GADD45A GALE GAPDH GART GAS6 GAST GATA1 GATA2 GATA3 GATA4 GATA5 GATA6 GATAD2A GBA1 GC
GCH1 GCK GCKR GDF11 GDF15 GDF5 GDNF GEMIN2 GFAP GGH GGT1 GH1 GH2 GHR GHRH GHRHR GHRL GHSR GIPR GIT2 GJA4 GJA5 GJB2 GJB6 GKN1
GLI1 GLI2 GLO1 GLP1R GLP2R GLS GMEB1 GMEB2 GNA13 GNAI1 GNAS GNB1 GNB3 GNG3 GNRH1 GNRHR GOPC GOT1 GP1BA GP6 GPC3 GPC4 GPNMB GPR37 GPR37L1
GPT GPX1 GPX3 GRHL2 GRK1 GRK3 GRM1 GRN GSK3A GSK3B GSPT1 GSTA1 GSTM1 GSTO2 GSTP1 GSTT1 GTF2H4 GTF3C1 GYPA GZMB H1-0 H2AX H2BC21 H3-3A H3-4
H4C16 HABP2 HADHA HAMP HAND2 HAS1 HAS2 HAS2-AS1 HAS3 HAVCR1 HAVCR2 HAX1 HBA1 HBA2 HBB HBEGF HBG1 HBP1 HCFC1 HCK HDAC1 HDAC2 HDAC3 HDC HECTD4
HELQ HES1 HES6 HESX1 HEY1 HFE HGF HHEX HHIP HIC1 HIF1A HINT1 HIPK3 HJV HLA-A HLA-B HLA-C HLA-DPA1 HLA-DPB1 HLA-DQA1 HLA-DQB1 HLA-DRA HLA-DRB1 HLA-G HLCS
HLTF HMGA1 HMGA2 HMGB1 HMGN1 HMOX1 HNF1A HNF1B HNF4A HNF4G HNRNPA1 HNRNPA2B1 HNRNPC HNRNPH1 HNRNPH2 HNRNPK HNRNPLL HOXA13 HOXA9 HOXB13 HOXB4 HOXB5 HOXB7 HOXB9 HOXD10
HOXD13 HP HPCA HPRT1 HPSE HPSE2 HPX HRAS HSD11B1 HSD11B2 HSD3B2 HSF1 HSF2 HSF4 HSFY1 HSP90AA1 HSPA1A HSPA1B HSPA4 HSPA5 HSPA6 HSPA7 HSPA8 HSPB1 HSPD1
HSPG2 HTN1 HTN3 HTR1A HTR1B HTR1D HTR2A HTR2C HTR7 HTRA1 HTT HUS1 HYAL1 IAPP IBSP ICAM1 ID1 ID2 ID3 ID4 IDH1 IDO1 IER5 IFI27 IFIT3
IFN1@ IFNA1 IFNB1 IFNG IFNL1 IFNL2 IFNL3 IFT74 IGF1 IGF1R IGF2 IGFBP1 IGFBP2 IGFBP3 IGFBP4 IGFBP5 IGFBP6 IGHG1 IGHG3 IGHM IGK IKBKB IKZF1 IKZF3 IL10
IL10RA IL12A IL12B IL13 IL15 IL16 IL17A IL17F IL18 IL18BP IL1A IL1B IL1R1 IL1RAP IL1RN IL2 IL22 IL22RA1 IL23A IL23R IL27 IL2RA IL31 IL32 IL33
IL4 IL4R IL5 IL5RA IL6 IL6R IL6ST IL7 IL7R IL9 ILF3 ILK ING1 INHA INHBA INHBB INPPL1 INS INSIG2 INSL3 INSM1 INSR IRF1 IRF2 IRF2BP2
IRF3 IRF4 IRF5 IRF7 IRF8 IRGM IRS1 ISG15 ISL1 ITGA2 ITGA2B ITGA3 ITGAE ITGAV ITGB1 ITGB2 ITGB3 ITGB4 ITGB5 ITIH1 ITLN1 IVL IWS1 JAG1 JAG2
JAK2 JARID2 JUN JUND JUP KALRN KAT2A KAT5 KATNAL2 KCNA1 KCNA5 KCNE1 KCNH1 KCNH2 KCNJ11 KCNJ2 KCNQ1 KDELR1 KDM1A KDR KHDC3L KHDRBS1 KIF23 KIF2C KIR2DL2
KIR2DL3 KIR2DS3 KIR3DL1 KIRREL2 KISS1 KISS1R KIT KITLG KL KLF1 KLF15 KLF17 KLF2 KLF4 KLF5 KLF6 KLK10 KLK12 KLK15 KLK3 KLK6 KLKB1 KLRK1 KMT2A KPNA2
KRAS KRT13 KRT16 KRT18 KRT19 KRT4 KSR1 LAMA1 LAMA3 LAMA5 LAT LCE3B LCE3C LCK LCN2 LDHA LEF1 LEMD3 LEP LEPQTL1 LEPR LGALS1 LGALS3 LGI4 LGMN
LHCGR LIF LIG4 LILRB1 LIMS1 LINC01963 LINGO1 LIPC LIPG LMAN1 LMAN1L LMNA LMNB1 LMNB2 LMO2 LORICRIN LOX LOXL1 LPA LPL LRAT LRP1 LRP2 LRP5 LRP6
LRRK2 LSM10 LSM11 LST1 LTA LTA4H LTBR LTF LUM LYL1 MAF MAFA MAFB MAFK MAGEA3 MAGEA4 MALAT1 MALT1 MAOA MAOB MAP3K1 MAP3K3 MAP3K5 MAP3K7 MAP3K8
MAP4K1 MAP4K2 MAPK1 MAPK11 MAPK14 MAPK3 MAPK8 MAPT MARCO MASP1 MASP2 MAX MBD2 MBD3 MBD3L1 MBD3L2 MBL2 MC1R MC2R MC4R MCCC1 MCCC2 MCFD2 MCHR1 MCL1
MCM10 MCM2 MCM6 MCM7 MCM9 MDC1 MDK MDM2 MECOM MECP2 MED23 MEF2A MEF2C MEFV MEIS1 MELK MEOX2 MERTK MESP1 MET MFN1 MFN2 MGC16025 MGMT MGP
MIAT MICA MICB MIF MIR106B MIR10B MIR122 MIR125B1 MIR126 MIR127 MIR143 MIR145 MIR146A MIR149 MIR155 MIR17 MIR186 MIR18A MIR190A MIR192 MIR196A2 MIR199A1 MIR199B MIR19A MIR200A
MIR200B MIR200C MIR208A MIR20A MIR210 MIR221 MIR222 MIR223 MIR27B MIR33A MIR33B MIR34A MIR34C MIR363 MIR424 MIR433 MIR499A MIR539 MIR548D1 MIR548D2 MIR7-1 MIR7-2 MIR7-3 MIR9-2 MIR92B
MIRLET7C MITF MKI67 MLH1 MLN MME MMP1 MMP12 MMP13 MMP14 MMP19 MMP2 MMP3 MMP7 MMP8 MMP9 MPO MRAS MRE11 MRFAP1 MRTFA MRTFB MS4A1 MSH2 MSH5
MSI1 MST1R MSTN MSX1 MSX2 MT-ND1 MT-ND4 MT-TI MT-TQ MT1G MT2A MTA1 MTA2 MTAP MTERF1 MTF1 MTHFR MTOR MTR MTRR MUC1 MUC16 MUC2 MUC4 MUCL1
MUTYH MX1 MXD1 MXD4 MYB MYBL2 MYBPC3 MYC MYCN MYD88 MYDGF MYF5 MYF6 MYH9 MYL2 MYOC MYOD1 MYOG MZF1 NACC1 NAMPT NANOG NANOGP8 NAT2 NBAS
NBN NCAM1 NCBP1 NCBP2 NCF1 NCF2 NCF4 NCOA3 NCOR2 NCR1 NCR2 NCR3 NDP NDRG2 NDUFA1 NDUFB6 NDUFV2 NECTIN1 NEDD4L NEFH NEFL NEFM NEK1 NELFA NELFB
NEU3 NEUROD1 NEWENTRY NF1 NF2 NFATC1 NFATC2 NFATC3 NFATC4 NFE2 NFE2L2 NFIA NFIC NFIL3 NFKB1 NFKBIB NFKBIL1 NFYA NFYC NGF NGFR NHEJ1 NKRF NKX2-1 NKX2-2
NKX2-5 NKX3-1 NLGN1 NLGN3 NLGN4X NLGN4Y NLRC4 NLRP1 NLRP2 NLRP3 NLRP7 NME1 NOD1 NOD2 NODAL NOL7 NONO NOS1 NOS2 NOS3 NOTCH1 NOTCH2 NOTCH3 NOTCH4 NOX1
NPAT NPHS1 NPHS2 NPM1 NPPA NPPB NPPC NPSR1 NPY NQO1 NR0B1 NR0B2 NR1H2 NR1H3 NR1H4 NR1I2 NR2F1 NR2F2 NR3C1 NR3C2 NR4A1 NR4A2 NR4A3 NR5A1 NR5A2
NRAS NRG1 NRGN NSD3 NTF3 NTHL1 NTN1 NTRK1 NTRK2 NUCB2 NUMB NUPR1 NUSAP1 NXF1 OAS1 OAT OCLN ODC1 OGG1 OLIG1 OLIG2 OLR1 OMD ONECUT1 OPRM1
OTC OXT P2RX7 P2RY1 P2RY12 P2RY13 P4HTM PABPC1 PACRG PADI4 PAH PAIP1 PAK1 PAPPA PAPPA2 PARD6A PARG PARP1 PATL1 PAX2 PAX3 PAX5 PAX6 PAX8 PAX9
PAXIP1 PAXX PCA3 PCBP2 PCBP3 PCDH10 PCDH12 PCNA PCSK9 PDC PDCD1 PDCD5 PDCD6IP PDE4D PDGFA PDGFB PDGFD PDGFRA PDGFRB PDIA3 PDLIM2 PDLIM7 PDPN PDX1 PEBP1
PECAM1 PELI1 PELP1 PEMT PER2 PER3 PEX11A PF4 PGF PGK1 PGLYRP3 PGR PHF6 PHOX2A PHOX2B PI3 PIAS1 PIGR PIK3CA PIK3CB PIK3CG PIK3R1 PIM1 PINK1 PIP4K2A
PITX1 PITX2 PITX3 PIWIL2 PKP2 PLA2G4A PLA2G6 PLA2G7 PLAT PLAU PLAUR PLCE1 PLCZ1 PLG PLIN1 PLK4 PLOD2 PLSCR1 PLTP PLXNB1 PLXNB2 PMAIP1 PML PMP22 PNMT
PNOC PNPLA3 PODXL POLE POLG POLK POLR1G POLR2A POLR3H PON1 PON2 POSTN POT1 POU1F1 POU2F1 POU2F2 POU3F1 POU5F1 PPARA PPARD PPARG PPARGC1A PPIA PPID PPM1A
PPP1R13L PPP2CA PPP2R1A PPP2R5A PPP3CC PPP3R1 PPRC1 PRAME PRDM1 PRDM16 PRDX1 PRDX4 PREPL PREX1 PREX2 PRF1 PRICKLE1 PRKAA1 PRKCA PRKCB PRKCD PRKCE PRKCI PRKN PRKX
PRL PRLR PRNP PROC PROCR PRODH PROK1 PROK2 PROM1 PROP1 PROS1 PROZ PRPF19 PRPF31 PRPF40A PRPF8 PRPS1 PRRX2 PRSS50 PRUNE2 PSCA PSD4 PSEN1 PSEN2 PSIP1
PSMA6 PSMB8 PSMB9 PSMD10 PSMD3 PSMD9 PSTPIP1 PTAFR PTBP1 PTBP2 PTCH1 PTEN PTGDR PTGDS PTGER2 PTGER4 PTGIR PTGS1 PTGS2 PTH PTH1R PTHLH PTK2 PTK2B PTN
PTPN1 PTPN11 PTPN13 PTPN22 PTPN23 PTPN6 PTPRC PTTG1 PTX3 PUF60 PXN PYGO2 PYY QKI QPCT RAB10 RAB32 RAB38 RAB3GAP1 RAB3IL1 RAB8A RABAC1 RABEP2 RAC1 RACGAP1
RAD21 RAD23B RAD51 RAD51C RAD9A RAF1 RALA RAN RANBP1 RANBP9 RAP1GDS1 RAPGEF2 RARA RARB RARG RARRES2 RASGRF1 RASGRF2 RASSF1 RAX RB1 RBAK RBFOX1 RBFOX2 RBL1
RBM17 RBMXL2 RBP1 RBP4 RBP5 RBPJ RCC1 RCOR1 RDX RECQL REG4 REL RELA RELB REST RETN REV1 RFX1 RFX2 RFX3 RFX6 RGS16 RHBDL2 RHD RHOA
RHOC RIGI RIOX2 RIPK1 RMST RNF125 RNF135 RNF14 RNF168 RNF2 RNF8 ROBO1 ROBO4 ROCK1 ROCK2 ROMO1 RORC RPA1 RPL22 RPL3 RPL7 RPRD1B RPS19 RPS6KA1 RPS6KA6
RPS6KB1 RTL1 RUNX1 RUNX2 RUNX3 RUVBL2 RXFP2 RXRA RYBP RYR3 S100A12 S100A4 S100A8 S100A9 SAA1 SAFB SAFB2 SAMHD1 SAT1 SCAF4 SCAP SCARB1 SCD SCD5 SCG2
SCGB1A1 SCGB2A1 SCGB2A2 SCGB3A1 SCN1A SCN5A SCT SDCBP SDHB SDHC SDHD SECISBP2 SELE SELENOP SELL SELP SEMA3A SEMA3B SEMA4D SERBP1 SERPINA1 SERPINA12 SERPINA3 SERPINA6 SERPINB10
SERPINB3 SERPINB9 SERPINE1 SERPINE2 SERPINF1 SETDB1 SETX SF1 SF3B1 SFPQ SFRP4 SFRP5 SFTPA1 SFTPB SGCE SGK1 SGMS1 SH3BP2 SHANK3 SHB SHBG SHH SIL1 SIRT1 SIX3
SKI SKOR1 SKP2 SLAMF1 SLBP SLC11A1 SLC12A4 SLC15A1 SLC16A1 SLC19A1 SLC19A2 SLC22A17 SLC22A4 SLC22A5 SLC22A8 SLC23A2 SLC26A3 SLC26A4 SLC28A1 SLC29A1 SLC2A1 SLC2A10 SLC2A4 SLC2A4RG SLC30A8
SLC34A2 SLC3A2 SLC47A1 SLC4A4 SLC52A1 SLC5A5 SLC5A8 SLC6A11 SLC6A2 SLC6A3 SLC6A4 SLC7A5 SLC7A9 SLC9A1 SLC9A3 SLCO1B1 SLCO1B3 SLX4 SMAD1 SMAD2 SMAD3 SMAD4 SMAD6 SMARCD3 SMC1A
SMN1 SMO SMOC2 SMOX SMPD1 SMS SMURF1 SNAI1 SNAI2 SNCA SNCG SND1 SOAT2 SOCS1 SOCS3 SOCS5 SOCS6 SOD1 SOD2 SOD3 SON SORL1 SORT1 SOS1 SOST
SOX10 SOX18 SOX2 SOX6 SOX9 SP1 SP110 SP3 SP4 SP7 SPARC SPAST SPDEF SPI1 SPIB SPIN2A SPINK1 SPP1 SPRY2 SPRY4 SPTA1 SQSTM1 SRC SREBF1 SREBF2
SRF SRPK1 SRPK2 SRRM1 SRSF1 SRSF3 SRSF7 SRY SS18 SSB SSTR2 SSTR3 ST2 ST3GAL4 STAB2 STAG2 STAR STAT1 STAT2 STAT3 STAT4 STAT5A STAT5B STAT6 STC1
STC2 STK11 STMN1 STS SUCNR1 SULF1 SULF2 SULT1A1 SULT1E1 SUMO1 SUMO2 SUMO3 SUPT20H SUPT4H1 SUPT5H SUZ12 SYK SYN3 SYP TAB2 TAC1 TAC3 TAC4 TACSTD2 TAF12
TAF15 TAF1B TAF4 TAF5L TAF7 TAL1 TAMALIN TAOK2 TARBP2 TARDBP TBC1D20 TBC1D22A TBC1D22B TBP TBX1 TBX20 TBX21 TBX5 TBXA2R TBXAS1 TCAF1 TCAF2 TCERG1 TCF15 TCF23
TCF3 TCF4 TCF7 TCF7L2 TCN2 TEK TENT2 TERF1 TERF2 TERT TEX15 TF TFAM TFAP2A TFAP2C TFAP4 TFB2M TFCP2 TFF1 TFPI TFR2 TG TGFA TGFB1 TGFB2
TGFBI TGM2 TH THAP1 THBD THBS1 THOC1 THRAP3 TIA1 TICAM1 TIE1 TIMP1 TIMP2 TIPIN TIRAP TK1 TLE1 TLE3 TLR2 TLR3 TLR4 TLR5 TLR7 TLR9 TLX3
TMEFF2 TMEM106B TMEM88 TMEM8B TMPO TMPRSS13 TMPRSS4 TMPRSS6 TNC TNF TNFAIP3 TNFRSF11A TNFRSF11B TNFRSF12A TNFRSF13B TNFRSF1A TNFRSF1B TNFRSF6B TNFRSF8 TNFSF10 TNFSF11 TNFSF13 TNFSF13B TNFSF14 TNIP1
TNNI3 TNNT2 TNRC6A TOMM40 TOP1 TOP2A TOP2B TOPBP1 TP53 TP53I3 TP63 TP73 TPH1 TPH2 TPMT TPSAB1 TPT1 TRA TRA2B TRAP1 TRAPPC2 TRB TRERF1 TRIB2 TRIB3
TRIM28 TRIM33 TRIM5 TRIM63 TRNAU1AP TRPA1 TRPM1 TRPM6 TRPM7 TRPM8 TRPV1 TRPV3 TSG101 TSHB TSHR TSLP TSPAN13 TSPY1 TTBK2 TUBB3 TUBG1 TUBGCP6 TULP1 TWIST1 TXNIP
TYMP TYMS U2AF2 UBE2B UBE2S UBE3A UBE3C UBXN1 UBXN6 UCHL1 UCN UCP1 UCP2 UCP3 UGCG UGT1A1 UGT1A6 UGT1A9 UGT2B7 ULK1 UMOD UNC13D UPF1 UQCC1 UQCC2
UROD USF1 USF2 USP37 USP46 USP7 UTF1 UXT VASH1 VAV2 VAV3 VCAM1 VCAN VCP VDR VEGFA VEGFB VEGFC VEGFD VENTX VGLL4 VHL VIM VIP VKORC1
VPS28 VSX1 VSX2 VWF WAS WASF1 WASF2 WDR36 WDR5 WFDC2 WFIKKN1 WFIKKN2 WFS1 WNT10A WNT2B WNT3 WNT3A WNT5A WNT5B WRAP53 WRN WSB1 WT1 WWOX WWTR1
XBP1 XIAP XIST XPA XPC XPNPEP2 XPO1 XPO5 XRCC1 XRCC3 XRCC4 XRCC5 XRN2 XYLT1 XYLT2 YAF2 YAP1 YBX1 YY1 ZAP70 ZBP1 ZBTB17 ZBTB7B ZC3HAV1 ZEB1
ZEB2 ZFAND2A ZFHX3 ZFP36 ZFP36L1 ZFP42 ZFPM2 ZIC1 ZMAT3 ZMYND11 ZNF148 ZNF350 ZNF385B ZNF395 ZNF804A ZSCAN10
